Gene set: GOBP_NON_PROTEINOGENIC_AMINO_ACID_CATABOLIC_PROCESS
Species: Homo sapiens
Database: MSigDB 2026.2.Hs, GO biological process
Description: non-proteinogenic amino acid catabolic process
Exact source: GO:0170044

Members (16):
- ABAT (4-aminobutyrate aminotransferase)
- ALDH4A1 (aldehyde dehydrogenase 4 family member A1)
- ALDH5A1 (aldehyde dehydrogenase 5 family member A1)
- ASS1 (argininosuccinate synthase 1)
- BLMH (bleomycin hydrolase)
- CBS (cystathionine beta-synthase)
- DAO (D-amino acid oxidase)
- DDO (D-aspartate oxidase)
- ENSG00000274276
- GOT2 (glutamic-oxaloacetic transaminase 2)
- HNF4A (hepatocyte nuclear factor 4 alpha)
- HOGA1 (4-hydroxy-2-oxoglutarate aldolase 1)
- MTRR (5-methyltetrahydrofolate-homocysteine methyltransferase reductase)
- OTC (ornithine transcarbamylase)
- PRODH (proline dehydrogenase 1)
- PRODH2 (proline dehydrogenase 2)
